pear-shaped cell during nitrogen starvation
Schizosaccharomyces pombe, PomBase single-locus phenotype annotations

A cell morphology phenotype in which a cell is shaped in the form of a pear when the cell is subject to nitrogen starvation. One end is rounded, while the other resembles an end of a normal rod-shaped cell. The normally shaped end has the same diameter as a wild-type cell.

Identifier: FYPO:0000997
Synonyms: cell morphology, pear shaped during nitrogen starvation; ice cream cone-shaped cell during nitrogen starvation; pear-shaped cell during nitrogen depletion; pear-shaped cell during nitrogen deprivation
Parent terms: is a pear-shaped cell; is a abnormal cell morphology during nitrogen starvation

Genes whose perturbation gives this phenotype (9):
- apl2 (AP-1 adaptor complex beta subunit Apl2): apl2-929 (unknown, Not assayed or wild type, microscopy) PMID:19366728
- gap1 (GTPase-activating protein Gap1): gap1delta (deletion, microscopy) PMID:2038319
- mnn9 (mannan polymerase complex subunit Mnn9): mnn9-459 (unknown, Not assayed or wild type, microscopy) PMID:19366728
- ras1 (GTPase Ras1): ras1-val17 (amino_acid_mutation, Not assayed or wild type, microscopy) PMID:2038319
- ssp1 (calcium/calmodulin-dependent (CaMKK) protein kinase Ssp1): ssp1-412 (amino_acid_mutation, Not assayed or wild type, microscopy) PMID:19366728
- vam6 (guanyl-nucleotide exchange factor Vam6): vam6-532 (fusion_or_chimera, Not assayed or wild type, microscopy) PMID:19366728
- vps11 (HOPs complex subunit Pep5/Vps11): vps11-973 (partial_amino_acid_deletion, Not assayed or wild type, microscopy) PMID:19366728; vps11-319 (partial_amino_acid_deletion, Not assayed or wild type, microscopy) PMID:19366728
- ypt1 (GTPase Ypt1): ypt1-371 (amino_acid_mutation, Not assayed or wild type, microscopy) PMID:19366728
- ypt5 (GTPase Ypt5): ypt5-909 (amino_acid_mutation, Not assayed or wild type, microscopy) PMID:19366728
